# N-acetyl-beta-D-glucosaminide beta-(1,3)-galactosyltransferase activity

Organism: Drosophila melanogaster
Source: Gene Ontology annotations
Aspect: molecular function
Evidence codes: ISS sequence or structural similarity

Catalysis of the reaction: an N-acetyl-beta-D-glucosaminyl derivative + UDP-alpha-D-galactose = a beta-D-galactosyl-(1->3)-N-acetyl-beta-D-glucosaminyl derivative + H+ + UDP.

Genes annotated directly: enables, ISS (7):
CG11357, CG30036, CG30037, CG3038, CG8668, CG8673, GalT1

Identifier: GO:0008499
Synonyms: UDP-Gal:beta-GlcNAc beta-1,3-galactosyltransferase activity; UDP-galactose beta-N-acetylglucosamine beta-1,3-galactosyltransferase activity; UDP-galactose:beta-N-acetylglucosamine beta-1,3-galactosyltransferase activity
Parent terms: is a UDP-galactosyltransferase activity; is a beta-1,3-galactosyltransferase activity
